Organism: Homo sapiens
Source: Enrichr library ARCHS4 TFs Coexp
Set type: genes whose expression correlates most with the named gene across public RNA-seq samples
Resource: http://amp.pharm.mssm.edu/archs4

Genes (299):
ABHD5, ABRA, AC013461.1, ACTA1, ACTN2, ACTN3, ADSS1, AGL, AHCTF1, ALPK3, AMPD1, ANKRD17, ANKRD2, ANKRD23, ANO6, APOBEC2, ART1, ASB10, ASB11, ASB2, ASB5, ASXL2, ATP11B, ATP2A1, ATP2A2,
BCL2L2, BLTP1, BMI1, BPIFA2, BPNT2, BTBD1, C10orf71, CA3, CACNA1S, CACNG1, CAND2, CAPN3, CAPRIN1, CASQ1, CAV3, CCDC71, CEP120, CFL2, CH17-472G23.4, CHUK, CIPC, CKM, CKMT2, CLEC4GP1, CLIC5,
CLPSL2, CMTR2, CMYA5, CNOT1, COG3, COQ8A, CORO6, COX6A2, COX7A1, CPSF7, CSRP3, DCAF6, DCK, DDIT4L, DES, DHRS7C, DLX6, DMRT1, DNASE1L1, DUSP13B, DUSP29, DYM, ECPAS, EHBP1L1, EIF4B,
ENO3, F8, FAM120A, FAM236A, FBP2, FBXO32, FBXO40, FHL1, FHL3, FITM1, FOXJ3, FOXN3, FYCO1, GABPA, GPD1L, HECTD1, HERC1, HHATL, HJV, HRC, HSPB8, HTR2A, HUWE1, IKBKG, INHA,
IQGAP1, JPH1, JPH2, KBTBD12, KCNJ12, KIF13A, KLHL31, KLHL38, KLHL40, KLHL41, KPNA4, LDB3, LMOD2, LNPEP, LNX2, LRRC14B, LRRC20, LRRC30, LRRC39, MAMSTR, MAP3K2, MB, MBNL1, MED13, MFN2,
MINPP1, MRPS30, MSS51, MTND2P29, MYADML2, MYBPC1, MYBPC2, MYF6, MYH1, MYH2, MYH7, MYL1, MYL11, MYL2, MYL3, MYLK2, MYLK4, MYO18B, MYOM1, MYOM2, MYOM3, MYOT, MYOZ1, MYOZ2, MYOZ3,
MYPN, NCOA1, NCOA2, NDUFB1P2, NDUFS1, NEB, NEDD1, NIFKP3, NRAP, NRDC, NT5C1A, OBSCN, OGDH, OSBPL11, OSBPL8, PACSIN3, PADI2, PDE4DIP, PDE4DIPP1, PDLIM3, PEBP4, PERM1, PFKFB1, PFKM, PGAM2,
PGM1, PHKA1, PHTF2, PIK3CA, PKIA, PKMP3, PLAAT5, PLPP7, PPDPFL, PPP1R3A, PPP1R3C, PPTC7, PRKAG3, PROB1, PTP4A3, PYGM, RAB11FIP1P1, RALGAPB, RBM24, RLIM, RNF169, RORC, RP1-172N19.1, RP11-172F4.2, RP11-241F15.7,
RP11-294C11.5, RP11-322E11.6, RP11-359E7.3, RP11-423E7.1, RP11-438J1.1, RP11-468O2.1, RP11-589M4.4, RP11-730A19.9, RP11-766F14.2, RPL23AP60, RPL32P28, RPL36P18, RPL3L, RPL7P3, RSAD1, RYR1, SAMD9L, SCN4A, SEMA6C, SGCA, SGCG, SH3BGR, SHISA4, SLC25A12, SLC25A4,
SLC41A1, SLF2, SLN, SMCO1, SMCO3, SMPX, SMTNL1, SMTNL2, SMYD1, SNTA1, SOS2, SOX1, SP3, SRL, STAC3, STRN, STYXL2, SUCLG2, SVIL, SVIL2P, SYNM, SYNPO, SYNPO2, SYPL2, SYTL5,
TCAP, TCEA3, TMEM123, TMEM38A, TMEM52, TMOD4, TNNC1, TNNC2, TNNI1, TNNI2, TNNT1, TNNT3, TOB1, TPM2, TRAPPC10, TRDN, TRIM39, TRIM54, TRIM63, TRMT112P3, TTN, TXLNB, UBE3C, UBR3, UCP3,
UHMK1, UNC45B, UPK3A, URI1, USP13, USP24, USP32, VGLL2, VPS13D, VWA8, WDR26, WI2-1896O14.1, WNK1, XIRP1, XIRP2, YBX3, YES1, YIPF7, ZBTB5, ZFP91, ZNF106, ZNF592, ZNF607, ZNF800

Gene list: ZNF41 human tf ARCHS4 coexpression
